Organism: Homo sapiens
Source: ChEA3 tissue library, hematopoietic
Content: genes co-expressed with the factor in samples of this tissue

Co-expressed genes (300):
YJEFN3, RNF17, CTD-2117L12.3, MUC6, RP11-411G7.2, AC104772.1, MTRNR2L1, CTD-2533G20.1, RP11-242D8.2, AC026150.6, TFDP1, RP13-93L13.1, NEFLP1, HNRNPH3, H4C5, RP11-603J24.9, TARDBPP2, RP11-797H7.1, MTRNR2L12, ANP32A, CH17-478G19.2, CLPTM1L, UBXN10, MT-ND6, HNRNPD,
RP11-548K12.2, DLGAP5, NMTRQ-TTG12-1, TRAJ50, AC019206.1, MTND4LP13, RP11-311B14.1, DDI2, H3-3A, ZNF299P, SMC2, RP11-393N4.1, RP11-392O18.2, MTND5P25, U2SURP, HMMR, RP11-662B19.1, MTND4P23, SPR, RP11-434D2.9, FAM89A, METAP2, PCM1, SERBP1, MTCO2P1,
SLC12A6, TAF15, RP11-277J24.1, ITGB1P1, RP11-423H2.1, PNN, HNRNPA3, RP11-573M3.4, PGBD4P1, AC073850.6, MTRNR2L10, KRT72, GAR1, MAPRE1P3, ANP32B, MTRNR2L5, HNRNPAB, DNAJA4, TRAJ55, ATP5IF1, DEK, MT-ATP8, EIF5B, TARDBP, G3BP1,
GXYLT1P3, RHOT1P1, CANX, ADD2, SSB, CTD-2339M3.1, NPM1, PRPF38B, KCNA6, RACGAP1, ESPN, CBLL1, TSLIG2, ESF1, ZC3H13, SLC2A13P1, RP3-329A5.1, RP11-90P16.1, SRSF1, WBP11, HNRNPA2B1, TLCD4, TRBV29OR9-2, RP11-374M1.10, OR2M1P,
KIF4A, MTND1P33, RP11-598P20.3, GTF2I, RP11-492O8.1, SLC2A11, H3C11, GTF2A1, TMPPE, STARD7, RPL31P60, PDCD4, MYB, CLIC5, NADK2, MAB21L3, YBX1, NUCLEOLIN, EPDR1, NDUFAF8, TICAM2, EIF3A, RAN, BLOC1S6, VN1R42P,
KRT8P13, SFT2D2, AE000661.36, AOC2, TRAJ36, YBX1P1, PPP3R1, MRPL51, UHMK1, RPL23AP70, PRKAR2B, SMC3, NAA50, RP5-874C20.6, EPB41, SOFU1, YBX2, CDH1, SNRPEP9, RBM12B, ODC1, PDE7A, RAC1P2, LARS1, MYO1D,
TRAV41, RP11-274B21.1, CA8, AIG1P1, SLC26A2, TSPAN17, RP11-397E7.2, SPTA1, TRAJ22, DDX46, TM9SF3, UGGT1, MTND3P3, CLCN4, RP11-505K1.1, CAST, PPIA, AC024937.2, AC005730.2, PPIG, CCDC117, KLHL11, GSK3B, WNK1, ANK1,
HSPE1, OR2M5, MTRNR2L6, FHIP1A, HASPIN, LNPEP, TOP1, CHPT1, NDFIP1, CRIPTOP6, ST13, ASF1A, SMIM10, MTCO2P29, HSPD1P11, SMC1A, HNRNPM, FUBP1, RP11-278C7.2, XK, DDX18, LPCAT3, USP48, SMARCC1, GPT,
EPS15, SMC4, AC022819.1, TUBB2A, MFSD1P1, PDCD10, EPCAM, MTRNR2L11, SGPP1, CCNA2, SRSF2, MTND6P5, RP11-59O2.1, NUCKS1, PRC1, H4C8, FAM241A, SEC11A, AC003989.3, ERI2, DYNLL2, MED13, PABIR1, CEP135, RSL24D1P8,
A4GALT, RP11-241J12.1, XXBAC-B476C20.11, OR1L4, HCN3, GLUD1P9, RP11-445J14.1, HBS1L, FBXO7, CSTF3, TPR, CSDE1, AP000275.65, RP4-714D9.4, MBOAT2, PRKACG, MAP4K4, GABRB2, ARV1, ANKRD61, SAFB, SSX7, HNRNPUL2, AGO2, RBM25,
AC006116.22, MKI67, HNRNPA1, PAICS, SLC16A9, MTFR1, KTN1, TOP2A, ALDH1A1, CMAS, MAT2A, HK1, BLOC1S5-TXNDC5, SMG1P1, HMGB2, TFAM, FAM3C2P, TRAJ30, RP11-750I4.2, CCNB1, RPSAP51, ABCB10, FKBP4, HNRNPU, TOMM40L,
MTATP6P1, TRAJ48, YWHAE, CEP128, PTPN11, SYT2, RP11-517A5.6, PRP4K, UBE2CP1, TDRD7, CLDN22, SCAF4, TFRC, CYCS, LMO2, CTA-125H2.3, ORC4, MTRNR2L8, XKR3, RP11-300D11.3, RP11-512M8.5, HLTF, FAM149B1, VN1R12P, C2CD5

Transcription factor: CREB3L3 (cAMP responsive element binding protein 3 like 3)
